GO term: peptidyl-lysine 5-dioxygenase activity
Species: Gallus gallus
Database: Gene Ontology annotations
Description: Catalysis of the reaction: L-lysyl-[protein] + 2-oxoglutarate + O2 = (5S)-5-hydroxy-L-lysyl-[protein] + succinate + CO2.
Identifier: GO:0070815
Synonyms: peptide-lysine 5-dioxygenase activity; protein lysine hydroxylase activity
Parent terms: is a 2-oxoglutarate-dependent dioxygenase activity; is a catalytic activity, acting on a protein
Aspect: molecular function
Evidence codes: IEA electronic annotation; ISS sequence or structural similarity

Genes annotated directly (1):
- JMJD6 (arginine demethylase and lysine hydroxylase): enables, IEA; ISS
